Organism: Homo sapiens
Source: Harmonizome dataset HMDB Metabolites of Enzymes
Set type: metabolite
Association: protein-metabolite associations by manual literature curation
Measurement: association by literature curation

Genes (42):
ABHD4, ATP10A, ATP10B, ATP10D, ATP11A, ATP11B, ATP11C, ATP8A1, ATP8A2, ATP8B1, ATP8B2, ATP8B3, ATP8B4, ATP9A, CEPT1, NAPEPLD, PEBP1, PEBP4, PEMT, PISD, PLA2G10, PLA2G12B, PLA2G1B, PLA2G2D, PLA2G2E,
PLA2G2F, PLA2G3, PLA2G4A, PLA2G4B, PLA2G5, PLA2G6, PLD1, PLD2, PLD3, PLD4, PLSCR1, PLSCR2, PLSCR3, PLSCR4, PLSCR5, PLTP, SELENOI

Gene list: PE(22:4(7Z,10Z,13Z,16Z)/18:3(9Z,12Z,15Z))
Link: http://www.hmdb.ca/metabolites/HMDB09590
